# AGCCCUC

Organism: Homo sapiens
Source: miEAA, miRBase Seed family mature

microRNAs (1):
hsa-miR-4687-5p
